ARID5A (AT-rich interaction domain 5A)
Homo sapiens, ChEA3 tissue library, pancreas

Content: genes co-expressed with the factor in samples of this tissue

Co-expressed genes (300):
KANK3, DMPK, PHYHIP, PIP5K1C, SCARF1, TNXB, FLT4, PPP1R12C, RELB, NOTCH4, ABHD17A, PCSK7, NOS3, TNS2, ELN, FHIP2B, ABTB1, EXOC3L2, FES, LIMS2, MYL5, SLC27A3, PHYKPL, LMF1, PTGIR,
ARHGEF1, MYO9B, OLFML2B, POU6F1, ZBTB47, AC255361.1, ENTPD1, ITGA7, RAMP3, PLK3, SLC39A13, TIE1, MIB2, BCL3, CORO7, RP11-514P8.6, TFEB, UBALD1, EML3, MXD4, DMWD, SHFL, PRELP, GSDMD, CCDC88B,
PODN, ACBD4, ITGAX, ZNF276, DCAF15, POLM, GGA1, TTLL3, FBXW5, PER1, GRAMD1A, UBA7, TBC1D10A, NOD1, SHKBP1, SAFB2, CXXC1, TCIRG1, FZR1, PLXDC1, TMEM259, NPEPL1, ADCY4, MTMR9LP, NFKB2,
MAU2, TYK2, WASH7P, DTX1, WDR13, DENND6B, MAN2C1, VPS9D1, CIITA, CHKB, MIGA2, ARRDC2, LZTS2, SLC49A3, LCAT, SPARCL1, ULK3, SIN3B, AKAP17A, ZSWIM4, CCDC9, ADAMTS10, CROCC, SPSB3, RABEP2,
AVIL, ADGRA2, TUBGCP6, CFAP410, NPDC1, SBNO2, C1orf159, NUMBL, RHOT2, DNAH1, TEPSIN, MAPK8IP3, PACS2, IL17RC, HEXD, ANKRD13D, TGFB1I1, SMTN, OSBPL5, MICALL2, ZYX, PLA2G6, HDAC10, PIDD1, APBB3,
KIAA1755, SH2B1, ZMIZ2, WASH6P, HIC1, DOCK6, TMEM175, IDUA, DGKQ, TRAF1, SPPL2B, WASH2P, RGS1, CPT1B, NCKAP5L, FBLN2, HGS, GGT5, NEIL1, ZGPAT, IRAG1, ARHGAP4, MAP3K6, NLRC5, C1R,
KANK2, MZF1, CHRD, IL4R, ZCCHC24, LIME1, EGFL8, RNF126, TRADD, CCDC57, FASTK, RP11-274B21.3, SFRP4, TSHZ2, AGAP6, ADAM33, VPS28, SCNN1D, ANKS3, RP11-807C20.2, FAM193B, ZNF513, SNED1, ARFGAP1, REXO1,
YPEL3, TRABD, ACAP3, SELENOO, CENPT, RALGDS, CYBC1, ATG16L2, MYO15B, RTEL1-TNFRSF6B, RP11-155N3.4, PNKP, SGSM3, TAFAZZIN, MRI1, PHLDB1, CAPN10, TNFRSF14, NFATC4, EXD3, FAAP100, SPATA2L, SORBS3, FCHSD1, WDR81,
FKBP8, SLC27A1, HSH2D, DGKZ, P2RX7, RAB11B, PLEKHO2, TAF1C, ZDHHC1, CLASRP, VWF, CDC37, STAT6, TJAP1, APBA3, SLC8B1, NPIPB5, TECPR1, TESK1, RGS14, ARHGAP45, HLA-DMA, TBC1D17, PDLIM7, LAIR1,
LZTR1, OGFR, GRK2, TSC2, CROCCP3, JAK3, CSF1R, FAM3A, DENND3, SCRN2, YJU2B, CICP14, PCED1A, PLEKHA4, NPIPB3, ELMOD3, PNPLA2, EXOC3L1, ARRDC1, STXBP2, MNT, TMEM86B, TBKBP1, MCOLN1, MIIP,
MMP25, PLEKHH3, CC2D1A, HDAC7, CTBP1, TP53I13, ZBTB17, ARHGEF15, LLGL2, CD74, RARA, AC145212.2, INTS11, SGSM2, SIGIRR, MAP2K7, SH3GLB2, FHOD1, EMILIN1, PLEKHM1P1, BOC, ZBTB7A, ATG4B, SAP25, KMT2B,
RHBDF2, FGD2, PLXNA3, PTPN7, MGRN1, BRF1, F2RL3, NRBP2, TRPM4, PLCB2, NFIC, ENGASE, NOXA1, CHKB-CPT1B, MAMDC4, DEDD2, SIPA1, MKNK1, CTDSP1, PSD4, CCDC200, RGS12, FAM156B, PAPLN, TMC6
